ACVR1
Homo sapiens, miEAA, NPInter mature

microRNAs (189):
hsa-miR-1-3p, hsa-miR-103a-2-5p, hsa-miR-105-3p, hsa-miR-106a-3p, hsa-miR-106b-3p, hsa-miR-107, hsa-miR-1182, hsa-miR-1184, hsa-miR-1252-5p, hsa-miR-1257, hsa-miR-125a-3p, hsa-miR-125b-2-3p, hsa-miR-127-3p, hsa-miR-1271-5p, hsa-miR-128-3p, hsa-miR-129-2-3p, hsa-miR-1290, hsa-miR-1293, hsa-miR-1297, hsa-miR-1301-3p, hsa-miR-130a-3p, hsa-miR-130b-3p, hsa-miR-132-3p, hsa-miR-1323, hsa-miR-137-3p,
hsa-miR-138-2-3p, hsa-miR-139-3p, hsa-miR-144-3p, hsa-miR-145-3p, hsa-miR-148a-3p, hsa-miR-148b-3p, hsa-miR-152-3p, hsa-miR-15a-3p, hsa-miR-15b-3p, hsa-miR-16-1-3p, hsa-miR-16-2-3p, hsa-miR-17-3p, hsa-miR-181d-5p, hsa-miR-182-3p, hsa-miR-1825, hsa-miR-183-3p, hsa-miR-186-3p, hsa-miR-192-3p, hsa-miR-193a-3p, hsa-miR-194-5p, hsa-miR-195-3p, hsa-miR-197-3p, hsa-miR-19a-3p, hsa-miR-19b-1-5p, hsa-miR-19b-2-5p,
hsa-miR-202-3p, hsa-miR-203a-3p, hsa-miR-2052, hsa-miR-2054, hsa-miR-206, hsa-miR-20a-3p, hsa-miR-20b-3p, hsa-miR-212-3p, hsa-miR-223-3p, hsa-miR-224-3p, hsa-miR-2276-3p, hsa-miR-26a-2-3p, hsa-miR-26b-3p, hsa-miR-27a-3p, hsa-miR-27b-3p, hsa-miR-29a-3p, hsa-miR-301a-3p, hsa-miR-301b-3p, hsa-miR-302a-3p, hsa-miR-302b-3p, hsa-miR-302c-3p, hsa-miR-302d-3p, hsa-miR-302e, hsa-miR-3065-3p, hsa-miR-30a-3p,
hsa-miR-30b-3p, hsa-miR-30c-1-3p, hsa-miR-30d-3p, hsa-miR-30e-3p, hsa-miR-31-3p, hsa-miR-3120-3p, hsa-miR-3123, hsa-miR-3128, hsa-miR-3133, hsa-miR-3147, hsa-miR-3163, hsa-miR-3164, hsa-miR-3185, hsa-miR-32-3p, hsa-miR-320a-3p, hsa-miR-320b, hsa-miR-320c, hsa-miR-320d, hsa-miR-323a-3p, hsa-miR-329-3p, hsa-miR-337-3p, hsa-miR-340-3p, hsa-miR-34a-3p, hsa-miR-362-3p, hsa-miR-365a-3p,
hsa-miR-365b-3p, hsa-miR-3666, hsa-miR-372-3p, hsa-miR-373-3p, hsa-miR-382-3p, hsa-miR-384, hsa-miR-424-3p, hsa-miR-4256, hsa-miR-4259, hsa-miR-4263, hsa-miR-4277, hsa-miR-4282, hsa-miR-4289, hsa-miR-4291, hsa-miR-4295, hsa-miR-4302, hsa-miR-4304, hsa-miR-4307, hsa-miR-4311, hsa-miR-4316, hsa-miR-4325, hsa-miR-448, hsa-miR-450a-5p, hsa-miR-450b-3p, hsa-miR-454-3p,
hsa-miR-489-3p, hsa-miR-497-3p, hsa-miR-499a-3p, hsa-miR-507, hsa-miR-511-5p, hsa-miR-512-3p, hsa-miR-513a-3p, hsa-miR-513b-5p, hsa-miR-518a-3p, hsa-miR-519a-3p, hsa-miR-519b-3p, hsa-miR-519c-3p, hsa-miR-519d-3p, hsa-miR-520a-3p, hsa-miR-520b-3p, hsa-miR-520c-3p, hsa-miR-520d-3p, hsa-miR-520e-3p, hsa-miR-520g-3p, hsa-miR-520h, hsa-miR-526b-3p, hsa-miR-527, hsa-miR-542-3p, hsa-miR-544a, hsa-miR-545-3p,
hsa-miR-548a-5p, hsa-miR-548b-3p, hsa-miR-548c-3p, hsa-miR-548d-3p, hsa-miR-548h-5p, hsa-miR-548i, hsa-miR-548j-5p, hsa-miR-548n, hsa-miR-548o-3p, hsa-miR-548p, hsa-miR-548s, hsa-miR-548t-5p, hsa-miR-548w, hsa-miR-548x-3p, hsa-miR-557, hsa-miR-559, hsa-miR-561-3p, hsa-miR-568, hsa-miR-576-3p, hsa-miR-581, hsa-miR-582-3p, hsa-miR-590-3p, hsa-miR-593-3p, hsa-miR-597-5p, hsa-miR-599,
hsa-miR-603, hsa-miR-606, hsa-miR-613, hsa-miR-622, hsa-miR-624-3p, hsa-miR-628-3p, hsa-miR-802, hsa-miR-876-3p, hsa-miR-885-3p, hsa-miR-888-3p, hsa-miR-93-3p, hsa-miR-933, hsa-miR-935, hsa-miR-96-3p
